GLIS2 (GLIS family zinc finger 2) (part 1 of 2)
Homo sapiens, TFLink, small- and large-scale evidence

Targets (5077):
DIP2C, L2HGDH, ZNF331, AKAP13, SH3KBP1, AP4S1, SEC24B, ODAD3, RAD9B, TMT1B, TBL2, RRAGC, CDC50A, ZEB1, ARL15, SEC31A, F8, HSP90B1, CHPF, PYROXD2, VCF1, NRG2, FXR2, YAF2, RNF141,
DRD2, NRG4, CEP170, GGA3, NEUROG1, ZC3H14, ZNF589, CYC1, INO80, TIGD3, PARK7, ATOH1, KBTBD6, PANK2, MATCAP2, CCDC3, DIMT1, S100PBP, NEIL2, CENPI, LRRC75B, TXN2, FAM78B, KBTBD8, PCYOX1,
MAP4K4, WDHD1, PCBD2, LRP2, SAPCD2, GPR155, CAMSAP1, CCDC88B, ATP8A1, ANKFY1, TPGS2, SV2A, SLC25A30, LRRC27, ANGPTL2, NRAS, ZNF202, ANP32A, TMEM272, PFKL, HTR1B, THOC6, PALS2, ADAMTS19, NAA30,
FIGNL1, VAPA, PIGO, B3GNT2, PALS1, OXCT1, GALNT2, DSTN, CISD3, SEPTIN10, DDR1, GTF2A1, INSIG2, PTPA, BCL2L1, IKBKB, TANGO2, GPC3, TSLIG3C, NFYC, POLR2J, ZNF780B, MAP6D1, ACBD7, MYNN,
CHFR, CACNB4, NR2F6, PIGP, CIBAR2, GEMIN4, DYNC1I1, TFAP2A, RPSA, BRD2, PTGER2, MED28, TEX9, ZNF697, PSMC2, RASD1, PRCD, DCAF1, ADGRA3, SOX6, GFUS, CRYM, GINS4, ZFP36L1, C2orf76,
FNBP1, C2orf81, XPNPEP1, NDFIP2, LRP3, FXYD2, CSNK1G2, TEKT3, NF2, ZDHHC8, GAPDH, KIRREL1, ANTXR2, COL25A1, FUS, FRAT1, PRICKLE2, SYNDIG1, SCAMP1, GALNT8, PALM2AKAP2, CCAR2, SPINK9, KRTDAP, TOP1MT,
RTN1, FAM20C, GTF2F1, SOCS5, FAM120B, LRRD1, NXN, COG8, CORIN, FIP1L1, HEY1, BLTP3A, CENPN, CDK9, SAXO6, CREB3L4, ELP6, BDNF, SHISA5, ATF7IP2, GRK5, PSIP1, STXBP5, ERCC1, EPAS1,
ARID1A, MYBL1, TXNDC12, TBC1D1, TIAM1, MAFB, ESRP1, PCED1B, HNRNPM, JKAMP, URGCP, DIPK2A, MMS22L, UPP2, GSPT1, STX18, MATN1, BAHCC1, FBXL12, PEBP4, UBE2E3, SRM, MYO5B, ZNF205, WDR12,
GUCY1A2, LEMD3, TOMM6, MTFR1L, GUK1, THBS4, ETV1, NVL, FKBP7, NCAM1, NPC1, PRXL2C, PCGF1, SH2B3, CDKL2, RLIG1, ZNF548, KMT2C, RTN3, INKA2, VASH1, PAIP1, YJU2B, MRPL24, SLC39A1,
NCOA4, CABLES2, DEDD, IRS2, SOS1, TMX1, NUDT18, RUNX1, MYO18A, KANSL3, CHKA, FEN1, BMP3, HCFC2, DRD4, CABCOCO1, GNG3, ANKIB1, TAP1, MTHFD1L, RECQL5, B3GAT1, UBXN7, SOCS6, ARNT2,
BCAT1, ATP2B2, ST6GALNAC6, FBXO46, PPID, ARV1, ATG16L2, CLIP4, DUSP13B, SLC1A5, ARHGAP4, CDKN1A, LGALS3BP, TRIO, MPPED2, TMC7, STAT1, TMEM86A, TMEM255A, ING3, RHOV, ETF1, LMLN, MOB1B, HMGN2,
TTC12, ACSS2, ZCWPW1, ABHD17B, LMNA, VPS45, FSAF1, TMF1, PIEZO1, CASP2, PHF6, PHLPP1, APLN, EIF4G2, RPL39L, RPS6KA5, ARPC5L, ABHD12, SAFB2, ZFAND5, ACOX3, MIB2, PRR15, SEC61A2, CHCHD10,
RASSF3, EVA1C, FBXL16, GABBR2, TALDO1, GAL3ST4, DYRK3, SMARCD2, CREB5, GPD1, HERC6, ANXA2, SH2D5, PEG10, PER3, KRABD3, SAV1, CNN2, AMZ2, FAM20A, CPNE3, GLT8D2, MICALL2, HNRNPH3, SCN5A,
C1orf159, SEC23A, OSCP1, ELF2, FOSL1, GRPEL2, TRAF2, HMGCL, ZNF184, ZNF706, ZNF543, PSD, TXN, SETD3, RASSF7, XRCC2, C11orf71, CDCA2, MGAT4A, ELANE, CELF6, EWSR1, ZBTB37, SYN1, CCNH,
CBX8, GDPD5, GAA, PAM16, EEF2K, DHDDS, PALLD, SLC22A17, ADAMTS4, FIBCD1, CEP152, PIERCE1, AZI2, PCBP2, GTPBP2, FAAP24, C1GALT1C1L, RABGAP1, DUSP26, RMND5B, THRAP3, WDR91, MRPL9, ZNF471, R3HDM2,
SEMA4B, DACH1, NOVA1, CDK13, CCDC134, CDC40, NUP85, STEAP2, ASB7, RNF152, FAM193B, BMI1, MMP11, KCTD5, PSMG2, KDM1B, HOOK2, COMMD3-BMI1, KCTD11, KIF14, FRMD3, SCFD1, FZD2, KMT5B, ADAMTS3,
SNAP29, AOPEP, TCF7, TCTN1, NEUROG2, EIF2B1, ANKS1A, NXPH2, AP3D1, TACR1, PPWD1, EPB41L1, FBXL5, TMEM170A, EFHD2, ZNF488, ARPC2, ARAF, SNAPC1, DBI, SLC16A13, TMED5, CTU2, CIITA, DST,
TCEANC2, PLEKHH3, MRPL10, MTMR14, PRDM11, PLCXD1, SEC62, PSME3, C2CD4A, KLC2, CRK, STAT3, TRAPPC9, TAB1, SERPINF1, ENO1, TATDN3, BRD10, CCDC136, YES1, PPP1R16A, DDX55, SMIM10, TRIP10, CHMP4A,
ATXN7L3B, CAGE1, PFKFB2, SLC49A4, CNIH3, CHMP1B, SERBP1, SETD1B, IKBKG, VWDE, SET, EPS8L1, WDR43, PARP6, POP7, ZHX1, FAAH, PHC1, PXT1, TMEM216, FANCI, TRABD, SMIM10L1, PARPBP, QKI,
TMEM256, ARMC6, WDFY3, ARHGAP21, NUDT9, ARHGEF6, CREBL2, TSG101, SOAT1, CHD6, THUMPD1, NDRG4, RACK1, QDPR, UBE2A, PCSK7, SLC15A4, INTS14, NHLRC3, TRIM41, CAPNS1, ABHD17A, ZDHHC21, CRACDL, WT1,
MCFD2, PEX16, SDCCAG8, STRC, APC, NBEA, TAF15, SLC22A23, ZNF160, SYCE1L, GNE, ZFP90, LRRFIP2, FBRS, DCK, KIF3A, DDX31, IGF2BP3, SLC37A1, LTK, NDUFA6, CDNF, SPRED1, C9orf78, DCTN1,
AKAP19, JUND, CRY1, STK17A, NLGN2, FAM204A, ITGB1BP1, AKTIP, NACC2, MDC1, DNAAF10, PHF1, GPATCH11, PDF, OTUD4, NCOR2, FLYWCH2, PTPRG, BARX2, ACBD3, AGPAT3, AAMDC, P3H4, CNTNAP2, RELN,
RBM10, ADAMTS18, COL2A1, SYNCRIP, FAM221B, SCN4B, STK38, PLCD3, ZHX3, PRDX6, TTLL11, DDX19B, SLC9A6, MAP1LC3B, PHLDB2, GLB1L3, IFITM2, ODAD1, TMEM41B, PDIK1L, JAG1, MRTFB, TMEM186, DDB2, ZBTB41,
ZNF408, TLE1, TMED7, WDR25, FBXL17, MAP3K9, EXOC8, FZD7, COXFA4, CD82, ARIH1, MRPS35, TSEN34, PSEN2, TNFAIP8, KDM7A, ANKLE2, SLCO4C1, MTRFR, NARS2, UMAD1, RND2, CLK3, ETV6, GLIS3,
SSH2, SPINDOC, SYBU, GNG12, AK3, HEYL, PBK, WDFY2, NKD1, CNOT6, KCNQ4, PCYT1A, NDEL1, RASD2, MAD1L1, TCTN3, SELENON, EEF2KMT, NUTM1, TRMT10A, PTDSS2, ING1, MON2, RPS25, MTUS2,
LRRC3, NME4, TRIM26, FBXL3, RYR2, HOXA4, GPHRA, ZNF45, AP1M1, SACK1B, CNPY4, PTK6, CHTF8, DNAJB14, FURIN, SLC41A2, HRCT1, UCP2, ME2, TMEM35B, FYN, ATF5, PATZ1, EIF2B4, SMAD3,
NRSN2, MALT1, HES6, ATIC, LGI4, ADH5, UBC, ZCCHC24, GRK6, FKBP10, GADD45A, CUTC, PAPOLA, CPSF3, IFNLR1, NOP56, PLA2G12A, PFDN4, CTR9, SNX11, HSD3B7, NFIA, POLD1, RER1, PDZD8,
PROSER3, TSPAN5, ZBTB42, PRKD3, SRPRA, ZDHHC16, CDC6, P3H3, C1orf56, ANKH, MADD, HRH2, BCAM, GNGT1, ZCWPW2, ZBTB34, MARVELD1, RHOC, MIDEAS, ANKRD11, KIF27, CHMP2A, HAUS8, FBXO38, ANKRD13D,
FANK1, RING1, CHGB, EBI3, KLHL21, PIP5K1B, HUNK, NSMCE2, POU3F1, DDX3X, ETFA, FAM53C, HPSE, MIEF2, SLC35A4, CCNL1, PSAT1, CCDC97, CLIC4, CACNG2, PHTF2, NIN, WBP1, SPTBN4, UNK,
RIPPLY3, TNIP2, HJV, RTCA, FER, ASB1, TYK2, MINDY2, UBA6, DNAJB12, KATNAL2, LIN54, TUFM, MTMR10, ASF1A, BAG3, TRMT9B, SMPD3, SRD5A3, SLC39A13, RTN2, TRIM3, FASTK, MCIDAS, SALL2,
POC5, SATB1, CPNE2, CA5B, CHN2, FAM161A, PDCD11, RNASE4, C1QL1, NFKBIE, ISYNA1, HOMER2, PPP2R2B, RAB11FIP4, CDC42EP4, NAA16, VPS72, DHODH, CCDC159, PRICKLE3, NELFCD, CNOT10, MLLT10, AMOTL2, HELLS,
TMEM8B, CDC42EP3, TBC1D24, CSTF3, MMP24OS, ZSCAN12, DNASE1, FTCDNL1, ACBD5, SFRP4, PSMA7, SPR, PPP4R3B, BMP7, HGSNAT, ZNF341, LDHC, HPSE2, CCDC106, NHLRC2, GABARAP, CACNA2D3, SLC6A1, NTN4, ZNF451,
GJC1, BNC2, MRAP2, ZSCAN31, ISCA1, FRS3, TICAM2, MXD3, FLNA, GGPS1, PPP1R14C, SIPA1L1, TXNRD1, DLX4, KDM2B, DCBLD1, OTUD3, SLC52A2, SAMD4B, RNASEH2B, CAMK2B, BPTF, GARNL3, DMAC2L, THOC5,
UAP1, EIF2B5, C8orf58, PLCXD2, CHCHD2, LYRM4, EIF4ENIF1, RBBP9, MEPCE, C19orf47, RBM28, SCD, ASIC1, HLA-DPA1, ARRDC3, JAKMIP1, PLA2G7, ZMYND11, SLC16A1, MAF, MACIR, DRAM2, MICAL1, PROSER1, SF3B3,
SLC35B4, SLC41A1, CENPO, KIAA0586, PYROXD1, ATAD1, PES1, OTULIN, NPAS3, PKIA, ARHGEF28, MIA3, PREPL, BAG4, STT3A, ARID1B, CREBRF, HES2, ZNF606, ATXN2, WASHC5, TMEM97, MSRB1, RRAS2, SKAP2,
BKGD, SLC44A1, ZNF652, EXTL2, MAPK3, SAMM50, CCDC125, MRPL41, KIAA0513, FKBP9, ACTMAP, ZBTB3, GBX1, PI4K2B, HMSD, NUCLEOLIN, PKN1, RSPH4A, ITGB3BP, ZNHIT2, IGF1R, WSCD2, CDKL5, CERCAM, GFOD1,
TRIM9, HYPK, C19orf25, UPK3BL1, KIAA1586, MAZ, GPN3, ZNF713, AHCTF1, TFPI2, TUBA1A, HNRNPR, ZNF442, SLFN11, SCN8A, SVIL, BACE1, GAD2, ALDH1A3, MAD2L1BP, FGF2, CRTAP, COP1, AP2B1, SESTD1,
HPGD, LYSET, MKNK1, SOCS3, CARHSP1, MFAP3L, ARID2, CRTC3, FKBP3, DCLRE1C, NSMCE4A, RAB13, RHCE, AFF1, PHF21A, ZNF827, FGF1, AP3M2, DGAT1, TMOD4, COL13A1, CDH17, RHOF, CLSTN2, MRPL51,
DUSP22, CHP1, DIP2A, GMIP, BLTP3B, TPM1, POLI, CCNG1, TMEM42, CASTOR3P, AP5Z1, INTS3, CLDN6, OTUD7A, GPD2, ZNF792, CREB1, B4GALT2, SEMA6D, LRP11, GNG8, EPB41L3, HSD11B1L, NGLY1, PLA2G2A,
LEPROTL1, ARHGAP12, ALAS1, POFUT4, FBXO7, DRAP1, RGMB, COPS7A, ZNF57, GDF6, LRIG1, CNTNAP3, ATP8B3, ZFP28, TMEM256-PLSCR3, GSTZ1, KLHDC10, SLC27A2, PPM1M, GPM6A, EIF3J, HAPLN1, PIPOX, ZYX, ZFC3H1,
SMKR1, FAM3A, PURG, UBB, SSBP3, FUBP1, SMURF2, RBM8A, DNAJA2, HNRNPLL, SH3RF3, ACHE, FAM117A, TMBIM6, IGDCC3, LHB, VPS33A, POLR2H, TOX2, ZNF581, GSK3A, DAZAP1, CYB5A, ZCRB1, CCPG1,
BFSP1, CCDC28A, SMPD2, ARHGAP18, SUSD6, ARHGEF9, LRRC8E, SPTB, AP1S2, CAT, SMG6, KMT2B, PTRHD1, THAP10, ABCB9, DORIP1, MOSPD2, DNMT3B, COMMD10, POLG, SLC16A10, SDHAF1, TMEM64, IMP3, DLK2,
ADM, TSEN2, QRSL1, ACTB, PXN, COL24A1, HSPB6, ABCD4, ZDHHC23, FAM89A, MOCOS, KHDC1, NIPAL1, ARHGAP22, PFKP, MRPL19, SMOX, KCNMA1, C5AR1, ZNF579, CENPK, ZFP1, VCL, COG2, SPATA24,
CCT6A, SUGP2, STMP1, ECD, RPS20, PDSS2, TFAP4, OVOL2, DYRK1A, RALY, PRKCQ, SLC9A2, EXT1, ATP5MK, ZNF689, TUBA4A, GAS7, SMARCE1, ZNRF2, AXIN2, ASTN2, PKNOX1, DECR2, PGPEP1, KAT2A,
NAGLU, KDM3B, ZDHHC17, EXOG, MCM4, VPS53, INTS1, MYZAP, PAPSS2, RCBTB1, MISFA, ACAD10, TMEM138, PTGER4, STK32A, HOXA9, PRR36, GCFC2, SEPTIN4, ALDH1A2, ARF1, ZBTB8B, PHKG2, CHDH, BEX3,
FKBP15, AMPD3, OSBPL9, ZNF558, FAM13C, PDCD10, WDCP, WDSUB1, SNRK, GNB2, TBCD, CAND1, PTPN13, FADD, RALGPS2, ENTPD2, POT1, FBXO33, SLBP, MNS1, ZNF343, NDUFS7, SLC38A12, MYH10, LPCAT1,
NAIF1, WFS1, JAZF1, BLTP2, ABCD1, ZC3H6, PDE5A, MTCP1, AGPAT5, TBC1D32, RNF31, FAM227B, SLC25A45, ALG1, INHA, ERO1A, IMMP1L, CTSH, MDM2, SYT3, MBLAC2, DALRD3, TXNDC15, SYN3, TMEM68,
GTF3C2, ARHGAP45, MBOAT7, ZBED4, BMP8B, FOXO6, FBXW7, ZSCAN2, SGTB, BBIP1, NOP14, SERPINE1, WDR45, SZRD1, NFKBIA, RCC1, RETREG1, PNMA2, NRN1, FOXRED1, ALKAL1, CACHD1, GLOD4, VGLL3, SPAG16,
IL17RC, DROSHA, ZNF598, MAN2A2, TLCD5, SPSB1, PGP, EIF1, CACNG8, GAR1, GATAD2A, SHISA4, PTOV1, TMTC4, C2CD4C, GGT1, DEPDC4, HSD17B12, GRB10, COL6A1, CALM3, ARHGEF7, PPP2R1B, AJUBA, RTF2,
MAPK8IP2, SOD2, RCAN1, RHOJ, SAMD10, CBL, PEX6, FAM149B1, SIK2, CTDSP2, TVP23C, KHSRP, CYP2R1, HAP1, LBR, PIAS3, ANG, YTHDC2, AP3M1, HEMK1, NPR3, SLC35G2, COG4, TMEM237, BLOC1S5-TXNDC5,
RHBDD3, CCDC169, PARD6A, TCF4, CEP70, NDUFS2, AAK1, FCHO2, RNF157, RASAL1, ST3GAL2, CACYBP, LGALSL, NAV2, CTSA, SPATS2L, WDR41, ATG3, INA, WASF3, RNF19A, BRF2, BMP2K, ANXA5, TMEM106B,
ITM2C, ZNF385B, ZC3H7B, STARD10, PYGM, FZD8, PJA2, NAF1, AIMP1, ATXN7L1, CDHR3, MTARC2, NUP133, TMEM60, PIGX, ELMOD2, LRRC8C, FAM50A, WRAP53, CALCOCO1, FHIT, RNF182, PDCD6, TMEM141, RNF227,
TLE4, OAT, SNAPC5, NDOR1, LRFN4, LRR1, NR1H3, ZFP69B, RFX2, NFATC4, TCF19, MMP15, PRSS16, MRPL34, ACTN1, CIMIP6, SND1, ILDR1, PLK3, YTHDF1, FLAD1, FYCO1, ELOVL1, BRF1, RPL36,
DDX24, CTBS, BLOC1S3, MAFF, ASXL1, CRAT, BLCAP, AGA, CUEDC1, PSENEN, KCTD14, FAM120C, STK38L, FBF1, RHEBL1, ZFP62, PPP1CA, TPR, PKD1L2, CIB2, CARD10, C2orf68, GJA3, TBC1D5, METAP1,
NRBP1, PRMT2, RAB43, TRAPPC4, SMAD6, ENPP5, PLD3, ILF2, PNMT, SEPTIN2, DNAJC2, ANKRD9, HMGXB3, GABARAPL1, ZNF8, NAXD, DUSP6, STK24, NAP1L1, CAV2, ACTR6, TAPBP, ZNF655, ANO7, KCNA6,
SRRM3, SOBP, NMUR1, PPP1R3E, GSTO2, DCAF13, GSAP, TK1, DOCK11, RAB11A, SEMA6C, ATP6V0C, MRGBP, HSP90AA1, PAM, AK2, SPATA6L, POLE, CDC34, ITGAV, CTCF, C5orf63, POC1B, DOCK1, HMX1,
ARPC5, COPE, TRDMT1, WHR1, CCNT2, RDX, ARL6IP1, LDHA, RAD21L1, CDKN2C, TCFL5, FAT4, SEC14L1, IQGAP2, ESRRB, ASAH1, SAP30BP, PAMR1, YWHAG, USP8, ERCC3, MTCL1, VMP1, IFNGR2, TEDC1,
NTPCR, NPM3, CRIPT, LRRC49, SEPTIN8, CFAP58, NPTX1, USP19, HOXC4, SGF29, LAGE3, NUP188, ZNF10, CNR1, ARMH4, AP1G2, INPPL1, SMARCA2, ESR2, ANXA4, BAMBI, SDC4, HSF1, CPSF4, HDHD2,
ASB3, DUSP14, RSRC1, ATPAF2, AKT1, SERTAD4, CCNG2, OXSR1, WDR74, KIF3C, FAF1, STT3B, TTLL6, HSPA6, VWA5B2, SYNRG, MSL2, TLCD2, TAF11, NIBAN1, NAP1L4, ZFYVE16, PCOLCE2, PKMYT1, CAPN5,
MEF2C, CAPS2, ID2, CNOT6L, COX15, IL32, PAFAH1B1, IFT46, DGKQ, IL1RAP, NDRG1, LARP1B, ADAM10, TLCD3A, RDH13, BATF3, HOXA13, METTL2B, PI4KA, PIK3R3, BAZ2B, SMAP1, SDHA, PPM1D, OTULINL,
OCEL1, HNRNPA0, ZC4H2, DRC9, GALT, PAPLN, TPBG, PCGF5, ZNF133, NKAPD1, TMCO4, SLC35E2A, DCXR, GNAI3, SPTBN5, ZNF148, FNIP2, SH3RF2, UHRF1, CFAP53, RNF170, LAMTOR1, ARAP1, ILF3, H1-0,
LDLRAD4, RUNX3, WWC1, SMAD9, SERTAD2, CEP170B, KCTD15, NOXA1, FAS, CILP, ZFAND4, SPOUT1, NIPAL2, CACNG6, EHHADH, AKAP17A, FAM86B1, TRIM46, ENKUR, PSMD12, DNAJC17, TAGLN2, TNNC2, N4BP2, OAZ2,
COX4I1, BMP6, SZT2, DERPC, PRH1, EGFR, TMEM248, NICOL1, CLPTM1, FAM168A, ZNF239, SH2D6, PRRG2, FAM222B, CLVS2, DNAJC28, NXPE3, C1orf174, CCNI, ZBTB7C, FOXQ1, NACAD, PIM1, FKBPL, DBN1,
CCZ1, TSNAX-DISC1, TSNAX, NTMT1, FAM174C, FSIP2, ISL2, ZC3H12C, HMGN3, PPIE, HDAC5, CDAN1, TRIM4, CYP1B1, P4HB, RASL10A, CDK5RAP3, RCOR1, HMCN1, SYCN, TPM2, IFT54, ECPAS, GANC, POLR2B,
ANKRD12, CCHCR1, SF3A2, PPP1R13B, NEU3, AMPD2, INSYN1, RAB40C, CLIC1, SRP19, PHACTR4, GASK1A, RGS9, H4C1, CYP2S1, LSS, TAMM41, STK11, HMGB2, TST, NSMF, HECTD4, LEMD1, ANP32B, CHTF18,
MBP, STOX2, SLK, NOC3L, CCSER1, SCMH1, SGSM3, ANKRD18B, SH3PXD2A, POU2F1, USP22, PTGIR, NPIPB2, ALYREF, PHLDA3, CCND3, GPC2, SLC29A2, CLMN, PCSK6, IL4R, TCF7L2, MAP1A, USP43, IL10RA,
MCMBP, TBC1D13, PPP1R3B, NR2F1, MIDN, GNAQ, HOXA3, TMEM45A, LCORL, UTP4, MAP4K3, SEPTIN1, DDX54, TRIB3, GRIK4, HIC1, TSPAN31, TTLL9, TIGD1, CLK2, SH3BP5, DHX37, BAHD1, TTLL1, MAP3K4,
ZNF284, MLLT3, RIT1, ZNF786, YPEL5, CLN5, ZNF232, ATP6AP1, ERF, DPY19L1, RAD54L, PCNA, PSME2, IGSF11, BTG4, MCC, UBTD2, SV2C, SPACA6, LSM2, STX8, PON2, CNDP2, ABCF3, SMS,
MAPK13, CORO1B, RTN4, ZDHHC4, JAK2, GALR1, BCL2, CSNK1A1, FREM1, RNF217, VGLL4, CHN1, THBS3, IPO4, RESF1, ZIC2, BAALC, RCE1, TBC1D16, LARGE2, NSG1, TIGD2, FGFR1OP2, CCNY, TADA3,
SCNN1A, FASTKD3, LHX9, LCMT2, NAPG, SMARCAD1, ARMC2, GRN, LMNB1, PLIN5, SQOR, RUFY3, PLPP4, NFIC, GPR176, PIGV, SCAMP3, DPF2, ZNF704, TPD52L2, CHD4, ILKAP, TAOK1, CERS2, STX1B,
DCLRE1A, HGH1, THAP9, SIRPA, FAM53B, HEXIM1, TMEM123, ERC1, PDE8A, PARS2, BOP1, RPL13, TFE3, VHL, TCF25, KLRG1, STK32B, BAP18, BMP1, FAM221A, CEP89, HIVEP3, SERF2, MAX, WDR90,
KIF12, CTNNAL1, COMMD1, POLR2J3, RRBP1, HMGN1, ZNF526, HS6ST1, COA8, BTNL9, KLHDC2, CADM4, CHPF2, CPLX2, UBE3A, EIF4B, HSD17B14, TRAF6, OSBPL3, GGT7, SOX18, PPP2R5C, VEGFB, RARG, MEIG1,
PAQR4, CHST1, SRSF11, SAC3D1, ODR4, AK4, IFNAR1, KANSL1, PRPSAP2, ACSL3, PHF5A, H2BC4, PRR4, MAGIX, PSMD6, CARS2, CYB561A3, KATNAL1, CCNE1, PPP1R15B, VSTM2A, GPR146, UBE4B, NIPA1, ATG5,
CALCOCO2, TNNT1, MYL12A, C17orf58, DNM2, SH2B1, SLC16A3, AGPAT4, DRC5, TMEM187, EXOSC9, E2F5, MTMR1, HIGD2B, SAMD14, PGAP1, HSPA14, HDAC9, LIMK1, ASAP3, SOCS7, APEH, ARL10, EEF1B2, UBE3C,
MACF1, MON1B, EXOC7, TSPAN4, RANBP9, DENND4B, TET1, TBC1D25, SGPL1, ESCO1, CD164, ABHD17C, MAP2K2, MOV10L1, COA4, NUP155, INPP5J, CHGA, RMDN1, SMC3, C11orf91, SHKBP1, ITGA5, NCAPH2, NARF,
EIF4G1, NMD3, CTNNB1, RPL35, SLC12A5, HIRA, PLEKHG4, BCL2L2, STK25, PELI3, FGD3, DENND2A, AP4E1, ARL1, ABCA7, OSBPL2, SLC4A3, CCDC18, MROH1, NME7, SUPT20H, SH3BP2, SCAND1, NAMPT, SKOR2,
MLXIP, GCH1, GALNT18, PRKAR2B, ZNF397, CENPQ, STAG3, SNUPN, NAPRT, RPS29, ASMTL, SUSD1, MCM10, MYPOP, POLR3G, TPT1, ST20, GPRIN1, PTPN9, BBC3, GRSF1, FIS1, ATP1B3, SOHLH2, NUP54,
PITPNA, RSBN1L, NAGA, INTS12, ZNF782, BLZF1, KHDRBS3, ZFTA, DBR1, NPAS1, AP2S1, MXRA7, ZSWIM2, COMMD9, ARHGAP26, CUX1, SYNE1, IQCN, RNF187, MRPS28, SEZ6L2, PDS5A, STX16, CHD2, TFRC,
DOLPP1, USF2, PTPN11, SAMD13, NAGPA, EIF4E1B, HDLBP, ZNF329, BEND3, RTN4IP1, KRT7, LLPH, HOXB5, LRRC47, NPM1, BCL2L12, ORMDL3, MANSC1, SKP2, HDAC1, KCTD9, DGLUCY, PLD2, TMUB2, SEPHS1,
PRXL2A, BYSL, CC2D2B, FLT3LG, VCAN, TBL1X, OPHN1, CALM2, SPRED3, ZNF281, SLC75A1, IER3IP1, GATAD2B, PBX2, TMBIM4, TMEM182, RBM24, ARMH1, CPSF1, LBHD1, ZFTRAF1, CBR4, NEK7, DUSP28, ANAPC5,
PRMT6, CMBL, SLC1A4, EPM2A, WARS1, KDSR, SIKE1, CSK, STAG2, PAK1, SOCS2, SLC38A1, RMC1, SFRP5, ZNF181, PRKCI, CAPZB, UBE2J2, ACTA2, TAFAZZIN, SLC25A26, RBM14, ASAP2, UACA, SLC22A5,
ADORA2A, SPIN1, LLGL2, LIMD2, H2AX, REXO2, TIGD6, PNRC1, EIF2AK4, FAM193A, SMIM12, JMJD8, YIPF7, SIGIRR, SHOX2, PIGM, UNKL, TAF1D, CORO1A, VRTN, AURKAIP1, PPP1CC, CFAP144, THUMPD3, PLCB4,
KCNJ11, ORAI2, TMEM94, RAB27B, CZIB, NBR1, TMEM53, UTP14A, KIF18A, RUNX1T1, CSPG5, NOB1, NSD3, LPIN2, COPS7B, TYSND1, ALDH4A1, CDC26, BIRC2, ISM1, BBS9, BIN1, LCOR, RDH14, TK2,
ZNF467, VAX2, AKIRIN2, ANKRD65, AIFM1, MLF2, NT5DC3, CXCL3, HLA-DPB1, SERPINI1, MXD4, PSMB3, RAD9A, INO80E, CTIF, ZNF891, MRPL20, SPINT2, PRKDC, KCNB1, ALKBH5, DOCK8, NUDT19, CMTM4, COQ10A,
RPS21, WDR76, SOX7, SLC46A1, KPNA2, GALE, NDUFB11, ARHGAP24, SLC29A1, MTR, PGK1, IPO8, CASKIN2, AKAP9, MBD4, GLUL, MICU3, ANTKMT, MFAP4, OSTC, ZNF593, GMEB2, MKRN1, INPP5K, PGAP6,
HRAS, FZD9, B4GALNT3, UPP1, FYTTD1, TAF6, MGAT5B, SDHD, PLAU, CYP2U1, GABBR1, TMEM179B, MTHFR, FAM20B, GIPC2, LRRC15, TRIP12, DDOST, RASA4, ZNF292, HIF1AN, SPIRE2, BRAP, GINS3, FBXO31,
NGEF, GPR21, CNOT1, MME, AGO2, WSCD1, SLC24A4, WDR37, SLCO2A1, SIPA1L3, HINT3, PREX2, RNF215, CLIC3, LSM14B, RHOG, RPL7, CAB39L, RBFOX2, IQSEC2, MIR1915HG, LEKR1, LURAP1, SRSF12, SLC39A14,
RIMS4, PLEKHG4B, TXLNB, PLEKHG5, EMC6, CFAP210, NUB1, PHF20, FLT4, CASP7, GPR20, ACYP1, GALNT6, MRPS30, FBXO24, KCNH1, TRIM28, SPAST, HBP1, POLDIP3, KIF7, TPGS1, PRPS1, CARMIL1, PRDM15,
EFCAB11, C10orf67, LMAN2L, ENAH, SMAD7, EFCAB6, SAXO2, SMAD4, RDH10, ZSWIM4, GLB1, NDUFC1, TFAM, PTGES3, HMX3, KHDC4, THAP5, AGO4, EIF4H, TULP3, PHF24, PDXK, LYAR, PLEC, PPIB,
NME2, PPP1R12B, PCSK1, ZNF710, TBXAS1, CLEC2D, KIF2A, TUSC3, GDAP1L1, TMCC2, KDELR3, CCDC102A, AGAP3, FAM124A, NPPB, TMEM59L, KLF4, LAMB1, SMG1, PTHLH, DCAF6, UBAC1, ABTB3, CRISPLD1, NME9,
CEMIP2, TWNK, ZC3H12A, MCOLN2, COQ8B, EPHA2, SOD1, LSM1, ARSK, BDP1, POM121C, TOR1B, APH1A, PIK3R1, ZSCAN21, RBBP4, CHAF1A, ITPKC, SLC2A4RG, SLC16A2, CDKN2A, JDP2, SCRN3, LINS1, TAF1B,
NDUFS3, NEMP1, TNRC6A, SLC25A44, DPF3, KIF13A, DCAKD, PNPLA7, SLC44A4, SGSM2, TAF3, BCKDK, DEPDC5, DPF1, HS6ST3, VAV3, RALBP1, ELL2, STARD13, SESN2, STAU2, SGMS1, SCUBE1, ITPR3, SNRPA,
ZBTB7A, NOP2, COQ10B, FDX1, NOG, LHX6, NAALAD2, SKA3, MTERF1, SNAP25, FAM149A, FOXO1, CAMKK1, SDC1, FBXW4, PGAP3, ACSL1, ZSWIM6, H1-2, RANBP6, FES, TRAPPC3, DBF4, PRPF40B, NEU1,
SOX8, MRPL28, INCA1, MAMSTR, DLEU1, LUC7L3, STMN3, NAA60, PAK4, PIAS4, JPT1, CCZ1B, SNX7, LAMTOR2, GEN1, HSD17B8, BNIP3L, TRIM33, PCTP, NUDT14, PIH1D2, RMND1, SLC4A11, KIF21A, TONSL,
PACS2, GLE1, CCDC14, EP400P1, DIAPH1, CABLES1, APLP2, SHROOM1, RIBC1, ATP5MJ, FANCB, ATL1, TMEM170B, INTS10, SPHK2, ZNF517, NACA, SNCAIP, PIN4, TZMP1, PTPRF, GPRC5C, DNA2, THOC7, CPPED1,
WRN, B3GNT3, MPP1, MORN1, KRI1, ARHGAP1, AP2A1, H3-3A, HECW2, THSD4, DENND2B, USP30, CNNM4, CDR2, FOXP4, RAD52, NEFL, OAF, MED26, MPC2, ATP12A, PMP22, MTERF2, ITPK1, ZNF554,
MPND, PLCB1, NRBP2, RAB6A, SOCS1, DIAPH3, PCGF2, IDI1, LARS1, CDK18, KLHL36, ZNF605, LMF2, LRP6, AP3S1, RHOBTB2, ZBTB16, RORA, TRIM69, BRI3, HS3ST5, NANOS3, RSPO1, ZNF211, PNPLA3,
S100A10, SLIT2, HEXB, FKBP1A, ZYG11B, KIAA0232, CNTROB, ZBTB20, PLXDC1, LRRC46, INO80C, NEFH, ZNF574, ZBED3, CCDC107, LZTS3, NUDT4B, ULBP1, MTF1, TAS2R14, MRPL22, HAUS4, OAZ1, ERLEC1, IPO11,
CDC42EP5, CDK4, PIAS2, ALDH3B2, LYRM7, UBTF, MTX1, FAM241B, KPNB1, DDIT4L, TPST1, TOMM40L, DYNC1I2, GRHL1, CBX4, CCDC28A-AS1, ENDOG, MIPEP, ID4, NOL12, SPATA18, IZUMO4, LRRC4, JPH1, SMG5,
ZNF233, CBX2, ZNRD2, KCNK1, APOBEC3C, OXGR1, PROX1, ZDHHC2, HNRNPU, APLF, THUMPD2, SCLT1, CBARP, TIPARP, LSM8, LRRC8B, RAB3C, CCDC28B, ABTB2, FMNL3, ERGIC1, CCDC32, PATJ, EPDR1, UNC45A,
GALNT3, ADSS2, CEP72, CFAP52, DOCK4, SERPINE2, BCL3, ZRANB2, DGKZ, TMEM130, TM7SF3, TEP1, DCUN1D4, LHX4, FCSK, SLC71A3P, RBBP7, HAUS5, GPN2, TGIF2, ZNF470, SIGMAR1, DENND5B, EMG1, ZC3H10,
MBD3L1, CCSAP, RAC1, GPR160, NEURL2, LARP4B, RANBP3, TNFAIP3, PDLIM5, MEIS3, TENT5A, ZXDC, EIF1AX, PKD2, KMT5A, KIF1B, TTC33, HLTF, PIDD1, S100A2, CPEB1, ZNF784, DCAF7, C19orf12, CCDC137
